PCI-38
Homo sapiens, Enrichr library DepMap CRISPR GeneDependency CellLines 2023

Set type: genes whose CRISPR knockout reduces the fitness of a cancer cell line
Resource: https://depmap.org/

Genes (626):
AAAS AARS2 AASDHPPT ABCB4 ABHD11 ACACA ACTR5 ADAT2 ADAT3 ADRM1 ADSS2 AGAP2 AIF1 AIFM1 ALG5 ALG6 AMBRA1 AMY2A ANKRD49 ANKRD52 AP1G2 APC ARF1 ARHGEF7 ARID2
ARID4B ARID5A ARMC10 ARMH1 ARPC2 ARPP19 ASCC3 ASIC1 ASNS ATIC ATMIN ATP23 ATP5ME ATP5MG ATP5PF ATP5PO ATPAF2 ATXN10 AURKAIP1 AVIL BAG6 BAP1 BARD1 BAZ1B BCL10
BCS1L BET1 BIRC6 BLTP2 BOLA3 BRAT1 BRCA2 BRMS1 BTAF1 C17orf75 C18ORF21 C1D C1orf74 C1QBP C3orf38 CA5A CAB39 CACNB3 CACYBP CAMLG CAPRIN1 CARM1 CASC3 CCDC51 CCDC93
CCNC CCP110 CD276 CDC42BPG CDCA3 CDK6 CEP135 CEPT1 CHCHD3 CHD8 CHST8 CHTF8 CHTOP CLCC1 CNEP1R1 CNIH2 COA3 COA5 COA7 COASY COG4 COQ2 COX10 COX4I1 COX5B
COX6B1 COXFA4 CPOX CRLF3 CSDE1 CTC1 CTDNEP1 CWC25 CXCL2 CYFIP1 DCP2 DDX28 DHX30 DICER1 DLGAP5 DLST DNAJA1 DNAJB6 DNAJC19 DNAJC2 DNAJC7 DNLZ DOLK DPY30 DRAP1
DROSHA DUSP22 E2F1 EARS2 EDF1 EEF1A1 EGFR EHMT2 EIF1AY EIF3K EIF3L EIF5B ELL2 ELOF1 EMC2 ENO1 EPC1 ERAL1 ERBB3 ESYT1 EXOC2 EXTL3 FAAP24 FADD FAM222B
FAM229A FAM25A FAM50A FANCL FANCM FARS2 FCGR1A FIG4 FKBPL FLII FOSL2 FPGS FUBP1 G6PD GADD45GIP1 GAL GART GAS2L2 GATAD1 GATB GATC GCN1 GCSH GET1 GFM1
GGNBP2 GGT1 GIT1 GLI1 GLMN GLRX5 GLUL GMNN GNL1 GOSR1 GOT2 GPI GPR137 GRAP GRK2 GSDMA GSK3B GTPBP10 H3-4 H4C4 H4C5 H4C9 HAO2 HARS2 HCCS
HEATR3 HECTD1 HIKESHI HNRNPA1L2 HNRNPA2B1 HNRNPD HNRNPF HNRNPUL2 HOXC4 HOXC9 HSD17B10 HSD17B12 HSF1 HSPA14 HUS1 IBA57 ICMT IDH3A IER3IP1 IGF1R ILK IMMT IMPDH2 INHBC INHBE
INTS10 INTS13 INTS15 INTS4 IREB2 ISCA1 ITGA3 ITGA7 ITGB1 JTB KAT2A KATNB1 KCNIP3 KCNJ9 KDM1A KDM8 KHSRP KLF17 KLF5 KMT2B KMT2E KPNA2 KRAS KRT8 KRTAP21-1
KRTAP5-1 LAGE3 LARP1 LARS2 LCE1F LCE2C LCMT1 LEMD2 LENG8 LGALS9 LIAS LIN28A LIN54 LIN7C LIN9 LRRC37B LSM14A LST1 MAP3K11 MAPK14 MCMBP MDH2 MDM2 MEAF6 MED16
MED19 MED23 MED24 MED25 MED7 MESD METTL1 METTL17 MICB MICOS10 MIPEP MOV10 MPHOSPH6 MPHOSPH8 MRM2 MRM3 MRPL1 MRPL11 MRPL12 MRPL14 MRPL16 MRPL17 MRPL18 MRPL19 MRPL2
MRPL20 MRPL22 MRPL23 MRPL24 MRPL28 MRPL3 MRPL40 MRPL42 MRPL44 MRPL46 MRPL47 MRPL48 MRPL50 MRPL51 MRPL54 MRPL58 MRPL9 MRPS15 MRPS17 MRPS18B MRPS2 MRPS25 MRPS26 MRPS27 MRPS28
MRPS30 MRPS35 MRPS6 MRPS7 MRPS9 MTERF3 MTG1 MTHFD1 MTIF2 MTO1 MTRFR MYBL2 MYBPHL MYO18A MYO1A NAA35 NAA38 NAALADL1 NABP2 NACA2 NARS2 NASP NCKAP1 NDUFA13 NDUFA2
NDUFA6 NDUFA8 NDUFAF3 NDUFAF7 NDUFB1 NDUFB11 NDUFB4 NDUFB6 NDUFB8 NDUFV1 NFATC2IP NFE2L2 NFKBIA NFRKB NFYA NGRN NIPBL NISCH NME6 NOA1 NPAS4 NPC1 NPM1 NR2C2AP NRAS
NRDC NSMCE1 NSMCE2 NSMCE4A NSUN4 NUP35 NUP58 OLA1 ORC2 ORC3 ORMDL2 PALB2 PAPSS1 PARS2 PC PCNP PCNX3 PDCD5 PDZK1IP1 PFAS PFDN4 PHF12 PIK3CA PIK3R4 PNISR
PNKP POC1A POLG2 POLR1G POLR2M POM121 POR POU2F1 PPA2 PPCS PPHLN1 PPIH PPME1 PPP1R3E PPP2R2A PPP2R5E PPP6C PPT2 PQBP1 PRORP PRPF39 PRRC2A PSMG1 PTBP1 PTCD1
PTDSS1 PTK2 PXN PYURF QRICH1 QRSL1 RAB5C RAB7A RAPGEF1 RARS2 RASGRP2 RBFA RBM4B RBM5 RBSN RCC1L RCE1 RCOR2 RDM1 RELA REV3L REXO2 RGP1 RHOA RHOT1
RIPK3 RNASE13 RNASEK RNF123 RNF168 RNF212B RNF40 RNF41 RPIA RPL13A RPL15 RPL21 RPL23A RPL35A RPL36A RPL6 RPL7L1 RPRD1B RPS10 RPS2 RPSA RPUSD4 RRN3 RTN4IP1 RTTN
SAMD4B SAP130 SCAF1 SCGB2A1 SCYL1 SDHAF2 SDHB SETDB1 SHC1 SHROOM1 SINHCAF SKIC2 SLC25A1 SLC25A26 SLC29A2 SLC2A1 SLC30A9 SLC35B2 SLC39A10 SLC4A5 SLC4A7 SLC7A1 SLX9 SMG1 SMG8
SMS SMURF2 SNAI2 SNRNP48 SNRPA SNRPD3 SNX17 SOX2 SPPL3 SPRR1B SPTSSA SRCIN1 SSBP1 STAC3 STARD7 STN1 STRIP1 STT3A STX4 SUMO2 SUOX TAC3 TACC3 TADA1 TADA2A
TADA2B TADA3 TAF13 TAF3 TAF5L TAF6L TAFAZZIN TAPT1 TBC1D8 TCEANC2 TDP2 TEAD1 TEFM TEKT2 TEKT4 TEN1 TFAP4 TFB1M TGFBRAP1 TGIF1 THOC6 THRAP3 TIAL1 TIGD3 TIMM17A
TIMM50 TIMM8A TIPRL TKT TM2D1 TM2D2 TMEM11 TMEM165 TMEM167A TMEM242 TMEM270 TMIGD1 TMX2 TNPO1 TOX4 TP63 TPRKB TRIM10 TRIP13 TRMT10A TRMT6 TRMT61A TRNAU1AP TRUB2 TSC1
TSC2 TSC22D2 TSFM TSPAN31 TUBD1 TUFM TWNK TXNDC9 TXNRD1 TYW1B UBA6 UBAP2L UCHL5 UQCC1 UQCRQ USE1 UTP14A VEZT VMA21 VPS26A VPS29 VPS35L VPS45 VPS52 VPS53
VPS54 WAC WARS2 WDR26 WDR36 WDR4 WDR70 WNT1 WWTR1 XRCC2 YEATS2 YME1L1 YPEL1 YWHAZ ZBTB12 ZBTB39 ZC3H13 ZC3H4 ZCCHC14 ZDHHC18 ZFC3H1 ZFP36L1 ZFP69 ZNRD2 ZRANB2
ZZZ3
